cytosolic transport (GO:0016482)
Caenorhabditis elegans, WormEnrichr library GO Biological Process GeneRIF Predicted zscore

Set type: genes predicted for the term from their co-expression with genes already linked to it

Genes (200):
ace-2, acs-5, acy-3, adt-2, alh-3, alp-1, ampd-1, atgp-1, B0303.11, bar-1, best-14, bli-3, blmp-1, C14H10.3, C34F6.10, C38H2.2, C44H9.5, camt-1, catp-1, catp-7, cdh-1, ceh-18, cest-26, cfh-1, cpna-1,
cpz-2, cst-2, ctsa-2, daf-12, dapk-1, dct-6, deb-1, dec-7, del-9, dep-1, dhcr-24, dlk-1, dnbp-1, dpf-1, dpyd-1, dre-1, drh-2, eat-17, eat-6, eef-1A.2, egl-10, egl-15, egl-19, egl-44, egl-8,
emb-9, epg-3, eps-8, exc-5, F07A11.4, F09B12.3, F13D2.1, F21C10.7, F28C1.3, F32B5.7, F46G10.2, F54D1.6, F55H12.3, fbl-1, fdgt-1, fig-1, fln-2, fut-8, gap-1, gei-1, gfrl-1, glt-4, gon-1, gon-2, grh-1,
gtl-1, H11E01.3, haf-4, haf-7, hda-4, hif-1, him-4, hir-1, hum-6, ifb-1, ifb-2, ifd-1, ifo-1, inx-16, itr-1, itx-1, jac-1, jph-1, K02F3.2, K09A9.6, kcc-1, kcc-2, ketn-1, kin-2, klf-1,
klp-4, let-805, lev-10, lim-9, lin-14, lin-18, lin-2, lrp-1, maph-1.1, math-26, mbl-1, mca-3, mgl-2, mlk-1, mpz-1, mrp-1, mrp-2, mua-3, myrf-1, ncr-1, ncs-2, ncx-1, ncx-2, nep-17, nep-2,
nep-22, nhl-1, nhr-119, nhr-41, nhr-45, nhr-85, nhx-8, nkb-1, nra-4, oac-46, pamn-1, pan-1, par-1, pat-12, pat-2, pcp-3, pde-6, pes-7, pgp-3, plc-1, plx-1, pod-2, ptc-3, ptp-1, ptr-14,
ptr-21, R07E3.1, rbc-1, rig-6, rskn-2, scav-1, sdha-1, sel-15, shn-1, sma-9, smp-2, snf-3, soc-2, srap-1, syg-1, T04B8.5, T12D8.9, T23F2.2, tax-6, tep-1, tln-1, tmem-24, tpa-1, tub-2, tyr-6,
unc-116, unc-13, unc-33, unc-44, unc-49, unc-52, unc-53, unc-68, unc-73, unc-82, vab-10, vab-19, vha-20, vhp-1, wdfy-3, wdr-62, xdh-1, Y16B4A.2, Y38F2AR.12, Y54F10AM.8, Y70G10A.3, ZC190.4, zfh-2, ZK121.2, zoo-1
